Organism: Homo sapiens
Source: Rat Genome Database disease ontology annotations
Evidence codes: IAGP association of genotype and phenotype

Genes annotated directly (1):
- TULP1 (TUB like protein 1): IAGP from ClinVar; IAGP from OMIM; IAGP from ClinVar PMID:10549638; 10 more

Disease: Leber congenital amaurosis 15
A Leber congenital amaurosis that has material basis in mutation in the TULP1 gene on chromosome 6p21.3.
Identifier: DOID:0110189
Synonyms: LCA15
Parent terms: is a autosomal recessive disease; is a Leber congenital amaurosis
